Relations of Homo sapiens RBFOX3 in curated interaction databases, through Pathway Commons

RBFOX3 interacts with ANKRD26P1 (BioGRID) [PMID 26186194]; CDC7 (BioGRID) [PMID 36736316]; CIC (BioGRID) [PMID 29844126]; CLEC16A (BioGRID) [PMID 36538041]; CLEC4A (BioGRID) [PMID 33961781]; DDRGK1 (BioGRID) [PMID 32807901]; FAM136A (IntAct/BioGRID) [PMID 28514442, 33961781]; FAM83F (BioGRID) [PMID 33961781]; GINM1 (BioGRID) [PMID 26186194]; HMGB1 (BioGRID) [PMID 29382328]; KIF20A (BioGRID) [PMID 31586073]; LIMK1 (BioGRID) [PMID 33961781]; METTL17 (BioGRID) [PMID 32877691]; MRPS30 (BioGRID) [PMID 26186194]; MSI1 (BioGRID) [PMID 33961781]; OR5H1 (BioGRID) [PMID 33961781]; PLEKHA4 (BioGRID) [PMID 31091453]; PRKAR1A (IntAct/BioGRID) [PMID 31980649]; PRKN (BioGRID) [PMID 35256949]; RBFOX1 (BioGRID) [PMID 29170129]; RBFOX2 (BioGRID) [PMID 29170129]; RBM11 (IntAct) [PMID 35914814]; RUNX1 (IntAct) [PMID 35914814]; SH3GL3 (IntAct/BioGRID) [PMID 31980649]; SIGLECL1 (BioGRID) [PMID 33961781].
RBFOX3 interacts with SLC2A5 (IntAct/BioGRID) [PMID 28514442, 33961781]; SLC38A6 (BioGRID) [PMID 26186194]; SPDYC (BioGRID) [PMID 33961781]; STUB1 (BioGRID) [PMID 33972684]; TARDBP (BioGRID) [PMID 26334913]; TCF7 (BioGRID) [PMID 33961781]; TLR4 (BioGRID) [PMID 29382328]; TRIM67 (BioGRID) [PMID 36215168]; UFL1 (BioGRID) [PMID 32807901].